GO term: T-helper 17 cell lineage commitment
Species: Canis lupus familiaris
Database: Gene Ontology annotations
Description: The process in which a CD4-positive, alpha-beta T cell becomes committed to becoming a T-helper 17 cell, a CD4-positive, alpha-beta T cell with the phenotype RORgamma-t-positive that produces IL-17.
Identifier: GO:0072540
Synonyms: T-helper 17 cell fate commitment; Th17 cell lineage commitment; Th17 fate commitment
Parent terms: is a T-helper cell lineage commitment; part of T-helper 17 cell differentiation
Aspect: biological process
Evidence codes: IEA electronic annotation; ISS sequence or structural similarity

Genes annotated directly (4):
- LY9 (lymphocyte antigen 9): involved in, IEA
- IL6 (interleukin 6): involved in, IEA; ISS
- A0A8I3Q4C9: involved in, IEA
- BATF (basic leucine zipper ATF-like transcription factor): involved in, IEA
